# EMILIN3

Organism: Homo sapiens
Source: miEAA, miRTarBase mature

microRNAs (4):
hsa-miR-769-3p hsa-miR-335-5p hsa-miR-877-3p hsa-miR-132-3p
